# GOBP_REGULATION_OF_SMOOTHENED_SIGNALING_PATHWAY

Organism: Homo sapiens
Source: MSigDB 2026.2.Hs, GO biological process

regulation of smoothened signaling pathway

Members (83):
ACTRT1, ARMC9, ARRB1, ARRB2, BOC, BTRC, CCDC66, CDK1, CDON, CIBAR1, CREBBP, CYP27A1, DCDC2, DLG5, DRC4, DYRK2, EFCAB7, EVC, FBXL17, FGFR2, FUZ, GAS1, GLI1, GLI3, GLIS2,
GPC3, GPR161, GRK2, GSK3B, HERC4, HHAT, HHIP, HSD11B2, IFT122, IFT81, INTU, ISL1, KCTD1, KCTD21, KCTD6, KIF3A, KIF7, MAPK1, MEGF8, MGRN1, MOSMO, NCOA2, OTX2, PDCL, POR,
PRKACA, PRKAR1A, PRKCD, PTCH1, PTCH2, RAB23, RAB34, RACK1, RBX1, RORA, SCUBE2, SETD7, SFRP1, SHH, SMO, SMURF1, SMURF2, STK36, SUFU, TEDC1, TEDC2, TMEM216, TTC23, TUBD1, TULP3,
TXNDC15, UBR5, UCHL5, ULK3, ULK4, VCP, WDR11, ZIC1

Exact source: GO:0008589
